Gene list: coats disease
Species: Homo sapiens
Database: Harmonizome dataset DISEASES Text-mining Gene-Disease Association Evidence Scores
Description: OMIM mapping confirmed by DO. [SN]. (Human Disease Ontology, DOID_7765)
Set type: disease
Association: gene-disease associations from automated text-mining of biomedical literature
Measurement: association by text-mining

Genes (24):
NDP, CTC1, TSPAN12, AGGF1, CRB1, IKBKG, GLMN, FZD4, PDCD10, VEGFA, KRIT1, SOX18, TINF2, GCNT2, LRP5, FOXC2, RASA1, ACVRL1, PAX6, NOTCH3, NOTCH4, FN1, MYCN, TERT
